calcium oxalate nephrolithiasis
Mus musculus, Rat Genome Database disease ontology annotations

A nephrolithiasis that is characterized by characterized by stones composed of calcium oxalate and that has material basis in compound heterozygous mutation in the SLC26A1 gene on chromosome 4p16.

Identifier: DOID:0080652
Synonyms: calcium oxalate urolithiasis; CAON
Parent terms: is a nephrolithiasis
Child terms with annotated genes: hypophosphatemic nephrolithiasis/osteoporosis (3); X-linked nephrolithiasis type I (1); Calcium Oxalate Nephrolithiasis 1 (1); Kidney Calculi (29); Calcium Oxalate Nephrolithiasis 2 with Nephrocalcinosis (1)
Evidence codes: IEP expression pattern; ISO sequence orthology

Genes annotated directly (9):
- Il1rn (interleukin 1 receptor antagonist): ISO PMID:17258699
- Slc34a3 (solute carrier family 34 (sodium phosphate), member 3): ISO from ClinVar PMID:24176905
- Bglap (bone gamma carboxyglutamate protein): ISO PMID:21908029
- Casr (calcium-sensing receptor): ISO PMID:17018660; ISO PMID:20602573; ISO PMID:21966463 | susceptibility, ISO PMID:21183554
- Ambp (alpha 1 microglobulin/bikunin precursor): ISO PMID:15533056; ISO PMID:16622176
- F2 (coagulation factor II): ISO PMID:16981243
- Cat (catalase): IEP PMID:21557843
- Fn1 (fibronectin 1): ISO PMID:11025758; ISO PMID:19616291
- Pth (parathyroid hormone): ISO PMID:23470222

Further genes annotated to more specific terms (29):
- Trpm7 (transient receptor potential cation channel, subfamily M, member 7)
- Col4a4 (collagen, type IV, alpha 4)
- Agxt (alanine-glyoxylate aminotransferase)
- Col2a1 (collagen, type II, alpha 1)
- Slc26a1 (solute carrier family 26 (sulfate transporter), member 1)
- Slc5a2 (solute carrier family 5 (sodium/glucose cotransporter), member 2)
- Mpo (myeloperoxidase)
- Adamts2 (ADAM metallopeptidase with thrombospondin type 1 motif 2)
- Ifng (interferon gamma)
- Atrx (ATRX, chromatin remodeler)
- Cd44 (CD44 antigen)
- Clcn5 (chloride channel, voltage-sensitive 5)
- Nherf1 (NHERF family PDZ scaffold protein 1)
- Slc34a1 (solute carrier family 34 (sodium phosphate), member 1)
- Aire (autoimmune regulator)
- Abcc6 (ATP-binding cassette, sub-family C member 6)
- Ephb4 (Eph receptor B4)
- Hoga1 (4-hydroxy-2-oxoglutarate aldolase 1)
- Kcnj1 (potassium inwardly-rectifying channel, subfamily J, member 1)
- Spp1 (secreted phosphoprotein 1)
- Sod1 (superoxide dismutase 1, soluble)
- Gstp1 (glutathione S-transferase, pi 1)
- Ca2 (carbonic anhydrase 2)
- Slc3a1 (solute carrier family 3, member 1)
- Oxgr1 (oxoglutarate (alpha-ketoglutarate) receptor 1)
- Pomc (pro-opiomelanocortin-alpha)
- Cldn14 (claudin 14)
- Slc25a25 (solute carrier family 25 (mitochondrial carrier, phosphate carrier), member 25)
- Mgp (matrix Gla protein)
